# M16.44 Protein synthesis

Organism: Homo sapiens
Source: BloodGen3 blood transcription modules
Method: co-expression across 16 blood transcriptome conditions

Genes (48):
- ABHD5 (abhydrolase domain containing 5, lysophosphatidic acid acyltransferase)
- LOC643313
- CD302 (CD302 molecule)
- SAMSN1 (SAM domain, SH3 domain and nuclear localization signals 1)
- IRF2BPL (interferon regulatory factor 2 binding protein like)
- MANSC1 (MANSC domain containing 1)
- PTAFR (platelet activating factor receptor)
- PSTPIP2 (proline-serine-threonine phosphatase interacting protein 2)
- H2BC5 (H2B clustered histone 5)
- EIF4E3 (eukaryotic translation initiation factor 4E family member 3)
- MAPK3 (mitogen-activated protein kinase 3)
- CHURC1 (churchill domain containing 1)
- MAX (MYC associated transcriptional regulator X)
- KBTBD11 (kelch repeat and BTB domain containing 11)
- DAPP1 (dual adaptor of phosphotyrosine and 3-phosphoinositides 1)
- ERGIC1 (endoplasmic reticulum-golgi intermediate compartment 1)
- PGLYRP1 (peptidoglycan recognition protein 1)
- ACTN4 (actinin alpha 4)
- TCN1 (transcobalamin 1)
- TREM1 (triggering receptor expressed on myeloid cells 1)
- CKAP4 (cytoskeleton associated protein 4)
- DUSP3 (dual specificity phosphatase 3)
- CAPZA1 (capping actin protein of muscle Z-line subunit alpha 1)
- SEMA4A (semaphorin 4A)
- TGFA (transforming growth factor alpha)
- LOC651738
- HYCC2 (hyccin PI4KA lipid kinase complex subunit 2)
- SULF2 (sulfatase 2)
- CISD1 (CDGSH iron sulfur domain 1)
- SPPL2A (signal peptide peptidase like 2A)
- HS.333764
- HS.520591
- CLEC7A (C-type lectin domain containing 7A)
- RBMS1 (RNA binding motif single stranded interacting protein 1)
- ACTR10 (actin related protein 10)
- SMG7 (SMG7 nonsense mediated mRNA decay factor)
- RBP7 (retinol binding protein 7)
- USP32 (ubiquitin specific peptidase 32)
- CYBRD1 (cytochrome b reductase 1)
- FKBP1A (FKBP prolyl isomerase 1A)
- CSAD (cysteine sulfinic acid decarboxylase)
- NFIL3 (nuclear factor, interleukin 3 regulated)
- KPNA6 (karyopherin subunit alpha 6)
- CLIP1 (CAP-Gly domain containing linker protein 1)
- PTPRC (protein tyrosine phosphatase receptor type C)
- LTAP1 (lipid transport auxiliary protein 1)
- MYO5A (myosin VA)
- CHST13 (carbohydrate sulfotransferase 13)

Module aggregate: A33
